Organism: Escherichia coli K-12
Source: Gene Ontology annotations
Aspect: molecular function
Evidence codes: IBA biological aspect of ancestor

Genes annotated directly (3):
- ybhL (Bax1-I family protein YbhL): enables, IBA
- yccA (modulator of FtsH protease): enables, IBA
- yrbG (putative transport protein YrbG): enables, IBA

GO term: calcium channel activity
Enables the energy-independent facilitated diffusion of a calcium ion through a transmembrane aqueous pore or channel.
Identifier: GO:0005262
Parent terms: is a monoatomic cation channel activity; is a calcium ion transmembrane transporter activity
